Organism: Saccharomyces cerevisiae S288C
Source: Saccharomyces Genome Database phenotype annotations

Genes whose perturbation gives this phenotype (4):
- SOD1 (superoxide dismutase SOD1): null, classical genetics, EtHg sensitive relative to wt with an IC50 of 0.05 μM PMID:31672467
- YAP1 (DNA-binding transcription factor YAP1): null, classical genetics, EtHg sensitive relative to wt with an IC50 of 0.24 μM PMID:31672467
- TRX1 (thioredoxin TRX1): null, classical genetics, EtHg sensitive relative to wt with an IC50 of 0.31 μM PMID:31672467
- GPX1 (glutathione peroxidase GPX1): null, classical genetics, EtHg sensitive relative to wt with an IC50 of 0.53 μM PMID:31672467

Phenotype: resistance to chemicals: decreased (ethylmercuric chloride)
Parent terms: is a resistance to chemicals: decreased
